Trichophyton benhamiae: curated Gene Ontology annotations
Source: UniProt-GOA
Evidence codes: EXP inferred from experiment

cysteine dioxygenase activity (molecular function, GO:0017172)
- CDO1 (Cysteine dioxygenase): enables, EXP PMID:21039937
